tRNA methylation
Escherichia coli K-12, Gene Ontology annotations

The posttranscriptional addition of methyl groups to specific residues in a tRNA molecule.

Identifier: GO:0030488
Parent terms: is a RNA methylation; is a tRNA modification
Child terms with annotated genes: tRNA nucleoside ribose methylation (4); tRNA N1-guanine methylation (1); tRNA (guanine-N7)-methylation (1)
Aspect: biological process
Evidence codes: IBA biological aspect of ancestor; IDA direct assay; IEA electronic annotation; IMP mutant phenotype; TAS traceable author statement

Genes annotated directly (15):
- mnmE (5-carboxymethylaminomethyluridine-tRNA synthase GTPase subunit): acts upstream of or within, IMP PMID:6427754 | involved in, IBA
- trmH (tRNA (Gm18) 2'-O-methyltransferase): acts upstream of or within, TAS PMID:9321663 | involved in, IEA
- trmL (tRNA (cytidine/uridine-2'-O)-ribose methyltransferase): involved in, IEA
- trmB (tRNA m(7)G46 methyltransferase): acts upstream of or within, IMP PMID:12730187 | involved in, IBA
- trmA (tRNA m(5)U54 methyltransferase): acts upstream of or within, IMP PMID:1100618 | involved in, IEA
- trmD (tRNA m(1)G37 methyltransferase): acts upstream of or within, IMP PMID:342495
- mnmC (fused tRNA 5-aminomethyl-2-thiouridylate methyltransferase and tRNA 5-aminomethyl-2-thiouridylate synthase): acts upstream of or within, IMP PMID:342495
- rlmN (23S rRNA m(2)A2503 methyltransferase/tRNA m(2)A37 methyltransferase): involved in, IDA PMID:22891362; IMP PMID:22891362; IEA
- cmoM (tRNA cmo(5)U34 methyltransferase): acts upstream of or within, IMP PMID:26681692
- yfjP (putative GTP-binding protein YfjP): involved in, IBA
- trmO (tRNA m(6)t(6)A37 methyltransferase): acts upstream of or within, IMP PMID:25063302
- ykfA (putative GTP-binding protein YkfA): involved in, IBA
- yfiC (tRNA m(6)A37 methyltransferase): acts upstream of or within, IMP PMID:19383770
- miaB (isopentenyl-adenosine A37 tRNA methylthiolase): acts upstream of or within, IMP PMID:10572129
- mnmG (5-carboxymethylaminomethyluridine-tRNA synthase subunit MnmG): acts upstream of or within, IMP PMID:17062623

Further genes annotated to more specific terms (2):
yjtD, trmJ
